Relations of Homo sapiens ODAPH in curated interaction databases, through Pathway Commons

ODAPH interacts with ACACA (IntAct/BioGRID) [PMID 28514442]; AHCYL2 (IntAct/BioGRID) [PMID 28514442, 33961781]; ANKRD50 (IntAct/BioGRID) [PMID 28514442, 33961781]; CARNMT1 (IntAct/BioGRID) [PMID 28514442, 33961781]; CCT3 (IntAct/BioGRID) [PMID 28514442]; CCT6A (BioGRID) [PMID 33961781]; CCT7 (BioGRID) [PMID 33961781]; CD109 (IntAct/BioGRID) [PMID 28514442]; FAT3 (IntAct/BioGRID) [PMID 28514442]; FBN1 (IntAct/BioGRID) [PMID 28514442, 33961781]; GALNT12 (IntAct/BioGRID) [PMID 28514442]; GALNT18 (BioGRID) [PMID 33961781]; GGPS1 (IntAct/BioGRID) [PMID 28514442, 33961781]; GPC1 (IntAct/BioGRID) [PMID 28514442]; GPC3 (IntAct/BioGRID) [PMID 28514442, 33961781]; HAPLN3 (IntAct/BioGRID) [PMID 28514442, 33961781]; HDAC3 (IntAct/BioGRID) [PMID 28514442]; IPO4 (BioGRID) [PMID 33961781]; JMJD4 (IntAct/BioGRID) [PMID 28514442, 33961781]; KIAA0232 (IntAct/BioGRID) [PMID 28514442, 33961781]; LAMA5 (IntAct/BioGRID) [PMID 28514442]; LARGE2 (IntAct/BioGRID) [PMID 28514442]; LCN2 (IntAct/BioGRID) [PMID 32296183]; LRP5 (IntAct/BioGRID) [PMID 28514442, 33961781]; LTBP1 (IntAct/BioGRID) [PMID 28514442].
ODAPH interacts with LTBP4 (IntAct/BioGRID) [PMID 28514442, 33961781]; MAN2B2 (IntAct/BioGRID) [PMID 28514442, 33961781]; MANBA (IntAct/BioGRID) [PMID 28514442, 33961781]; MDFI (IntAct/BioGRID) [PMID 25416956, 32296183]; NPHP3 (IntAct/BioGRID) [PMID 28514442, 33961781]; NUDT8 (IntAct/BioGRID) [PMID 28514442, 33961781]; OTUD4 (IntAct/BioGRID) [PMID 28514442]; PAPSS1 (IntAct/BioGRID) [PMID 28514442, 33961781]; PASK (BioGRID) [PMID 33961781]; PDCL (IntAct/BioGRID) [PMID 28514442, 33961781]; PITRM1 (BioGRID) [PMID 33961781]; PMPCA (IntAct/BioGRID) [PMID 28514442, 33961781]; PMPCB (IntAct/BioGRID) [PMID 28514442, 33961781]; PMVK (IntAct/BioGRID) [PMID 28514442, 33961781]; PREPL (IntAct/BioGRID) [PMID 28514442, 33961781]; SLC4A7 (IntAct/BioGRID) [PMID 28514442, 33961781]; TCAF2 (IntAct/BioGRID) [PMID 28514442, 33961781]; TOP3A (IntAct/BioGRID) [PMID 28514442, 33961781]; TRPC4AP (IntAct/BioGRID) [PMID 28514442, 33961781]; TXNDC9 (BioGRID) [PMID 33961781]; UBQLN2 (IntAct/BioGRID) [PMID 32296183]; ZNF579 (IntAct/BioGRID) [PMID 28514442, 33961781].